# autosomal dominant nonsyndromic deafness 20

Organism: Xenopus laevis
Source: Alliance of Genome Resources disease annotations
Evidence codes: IEA electronic annotation

An autosomal dominant nonsyndromic deafness that is characterized by postlingual onset with high frequency progressive hearing loss and has material basis in mutation in the ACTG1 gene on chromosome 17q25.

Associated genes (2):
- actg1.L (actin gamma 1 L homeolog): implicated via orthology, IEA based on ACTG1 (Hsa)
- actg1.S (actin gamma 1 S homeolog): implicated via orthology, IEA based on ACTG1 (Hsa)

Identifier: DOID:0110550
Synonyms: autosomal dominant deafness 20; AUTOSOMAL DOMINANT NONSYNDROMIC HEARING LOSS 20; Deafness, autosomal dominant 20/26; DFNA20; DFNA26
Parent terms: is a autosomal dominant nonsyndromic deafness
